Organism: Homo sapiens
Source: Enrichr library PhenGenI Association 2021
Set type: genes mapped to variants associated with a trait
Resource: https://www.ncbi.nlm.nih.gov/gap/phegeni

Genes (43):
AMOTL1, BNIP3P26, C17orf67, CDH9, CLCN4, CLNK, ESRRG, FTH1P10, GALC, GALNT17, H3Y2, HISLA, HNRNPA1P4, KBTBD8, KRT18P58, LHX1, LINC00907, LOC100507195, LOC101928923, MID1, MIR548G, MRM1, MSNP1, NOG, OR56A4,
PAK3, PTGFR, PTPRK, RALYL, RNA5SP23, RNPS1P1, RPL18P7, RPL21P41, SAXO6, SFPQ, ST13P11, STARD4-AS1, SV2C, TRPS1, TTC29, VN1R84P, XRCC2, ZNF804B

Set: gamma-Glutamylcyclotransferase
